# Atg8-family ligase activity

Organism: Gallus gallus
Source: Gene Ontology annotations
Aspect: molecular function
Evidence codes: IEA electronic annotation

Catalysis of the covalent attachment of the ubiquitin-like protein Atg8 family modifier to phosphatidylethanolamine or phosphatidylserine on a membrane.

Genes annotated directly (1):
- ATG3 (autophagy related 3): enables, IEA

Identifier: GO:0019776
Synonyms: APG8 ligase activity; Atg8-like ligase activity
Parent terms: is a ubiquitin-like protein ligase activity
